# P-type calcium transporter activity involved in regulation of cardiac muscle cell membrane potential

Organism: Canis lupus familiaris
Source: Gene Ontology annotations
Aspect: molecular function
Evidence codes: IBA biological aspect of ancestor; ISS sequence or structural similarity

A calcium-transporting P-type ATPase activity involved in regulation of the plasma membrane potential.

Genes annotated directly (1):
- ATP2A2 (ATPase sarcoplasmic/endoplasmic reticulum Ca2+ transporting 2): enables, ISS; IBA

Identifier: GO:0086039
Synonyms: calcium-transporting ATPase activity involved in regulation of cardiac muscle cell membrane potential
Parent terms: is a P-type calcium transporter activity
